Organism: Mus musculus
Source: Gene Ontology annotations
Aspect: molecular function
Evidence codes: IBA biological aspect of ancestor; IDA direct assay; IEA electronic annotation; IMP mutant phenotype; ISO sequence orthology; ISS sequence or structural similarity; TAS traceable author statement

Genes annotated directly (8):
- H1f2 (H1.2 linker histone, cluster member): enables, IMP PMID:12808097; IEA; ISS; ISO
- H3f3c (H3 histone, family 3C): enables, IDA PMID:26388943; IEA; IBA
- Hmga1 (high mobility group AT-hook 1): enables, TAS (has input Rbp4; occurs in nucleus) PMID:19389484
- Lmntd2 (lamin tail domain containing 2): enables, IBA
- H3f4 (H3.4 histone, cluster member): enables, IDA PMID:26388943; IEA; IBA; ISO
- H1f8 (H1.8 linker histone): enables, IDA PMID:22868987; IEA
- H1f3 (H1.3 linker histone, cluster member): enables, IMP PMID:12808097; IEA
- H1f4 (H1.4 linker histone, cluster member): enables, IMP PMID:12808097; IEA; ISO

Genes annotated directly: enables, IEA; IBA (32):
H2ab3 H3c13 H2ac25 H2al1b H2aj H2al2a H2bc22 H2bc3 H2bc27 H2ap H2bc1 H2al1k H2bc18 H2bc9 H2ac20 H2ac21 H2bc26 H2bc14 H2az1 H2ac12 H2al1j H2ab2 Macroh2a2 H2ab1 H2az2
H2al1a H2bc12 H2bl1 Cenpa H2ac10 H2ax H2al1o

Genes annotated directly: enables, IEA (7):
- H1f5 (H1.5 linker histone, cluster member)
- H1f6 (H1.6 linker histone, cluster member)
- H2ac1 (H2A clustered histone 1)
- H2al1e (H2A histone family member L1E)
- H2al1m (H2A histone family member L1M)
- H2al1n (H2A histone family member L1N)
- Hp1bp3 (heterochromatin protein 1, binding protein 3)

Genes annotated directly: enables, IEA; IBA; ISO (14):
H2ac11, H2ac13, H2ac15, H2ac22, H2ac23, H2ac24, H2ac4, H2ac6, H2ac7, H2ac8, H2bc21, H3c1, H4c1, Macroh2a1

Genes annotated directly: enables, IEA; ISO (4):
H1f0, H1f1, H1f10, H2bw2

GO term: structural constituent of chromatin
The action of a molecule that contributes to the structural integrity of chromatin.
Identifier: GO:0030527
Parent terms: is a structural molecule activity
